Wallerian Degeneration
Homo sapiens, DisGeNET, all sources

UMLS: C0043020
Class: Cell or Molecular Dysfunction

Score 0.3 or more (4):
- UBE4B (ubiquitination factor E4B)
- SIRT1 (sirtuin 1)
- CCAR2 (cell cycle and apoptosis regulator 2)
- NMNAT1 (nicotinamide nucleotide adenylyltransferase 1)

Score 0.1 to 0.3 (17):
ERBB2, ERBB3, FCGR2A, IL18, MAG, NEFM, NEFH, NEFL, NF1, NPY1R, PLA2G4A, RXRA, SRSF3, TGFB1, TGFB2, TIMP2, TIMP3
